aromatic compound biosynthetic process (GO:0019438)
Caenorhabditis elegans, WormEnrichr library GO Biological Process 2018

Set type: genes annotated to a Gene Ontology biological process

Genes (10):
wht-2, wht-5, wht-4, wht-7, F57B9.1, wht-1, wht-8, wht-6, tpk-1, wht-3
